Disease: Stormorken syndrome
Species: Caenorhabditis elegans
Database: Alliance of Genome Resources disease annotations
Description: A blood platelet disease characterized by thrombocytopathy, thrombocytopenia, mild anemia, asplenia, tubular aggregate myopathy, miosis, headache, and ichthyosis. It has material basis in heterozygous mutation in the STM1 gene on chromosome 11p15. It has an autosomal dominant inheritance pattern.
Identifier: DOID:0060354
Synonyms: thrombocytopathy, asplenia, and miosis
Parent terms: is a autosomal dominant disease; is a ichthyosis; is a blood platelet disease; is a syndrome; is a dyslexia; is a migraine; is a Miosis
Evidence codes: IEA electronic annotation

Associated genes (2):
- orai-1 (Protein orai): implicated via orthology, IEA based on Orai1 (Mmu)
- stim-1 (Stromal interaction molecule 1): implicated via orthology, IEA based on STIM1 (Hsa), Stim1 (Mmu)
